# hcmv

Organism: Homo sapiens
Source: Harmonizome dataset GeneRIF Biological Term Annotations
Set type: biological term
Association: gene-biological term associations from literature-supported statements describing functions of genes
Measurement: association by literature curation

A Herpesviridae infectious disease that results_in infection in animals and humans, has_agent Cytomegalovirus, which is transmitted_by contact with the infected person's bodily fluids or transmitted_by sexual contact, or transmitted_by blood transfusions.. Infection with CYTOMEGALOVIRUS, characterized by enlarged cells bearing intranuclear inclusions. Infection may be in almost any organ, but the salivary glands are the most common site in children, as are the lungs in adults. (Experimental Factor Ontology, EFO_0001062)

Genes (85):
- GZMB (granzyme B)
- RSAD2 (radical S-adenosyl methionine domain containing 2)
- SIRT1 (sirtuin 1)
- TIMP1 (TIMP metallopeptidase inhibitor 1)
- ZBP1 (Z-DNA binding protein 1)
- NFKB1 (nuclear factor kappa B subunit 1)
- PTPN11 (protein tyrosine phosphatase non-receptor type 11)
- DAXX (death domain associated protein)
- CREB1 (cAMP responsive element binding protein 1)
- IFI16 (interferon gamma inducible protein 16)
- DDB2 (damage specific DNA binding protein 2)
- CD1C (CD1c molecule)
- MMP3 (matrix metallopeptidase 3)
- CDKN2A (cyclin dependent kinase inhibitor 2A)
- TLR2 (toll like receptor 2)
- PML (PML nuclear body scaffold)
- ALOX5 (arachidonate 5-lipoxygenase)
- EGFR (epidermal growth factor receptor)
- ATRX (ATRX chromatin remodeler)
- IL10 (interleukin 10)
- CUX1 (cut like homeobox 1)
- STAT1 (signal transducer and activator of transcription 1)
- CCNT1 (cyclin T1)
- CHMP1A (charged multivesicular body protein 1A)
- SP1 (Sp1 transcription factor)
- TLR1 (toll like receptor 1)
- LILRB1 (leukocyte immunoglobulin like receptor B1)
- MMP9 (matrix metallopeptidase 9)
- CCR5 (C-C motif chemokine receptor 5)
- GZMM (granzyme M)
- RPTOR (regulatory associated protein of MTOR complex 1)
- PDGFRA (platelet derived growth factor receptor alpha)
- DNAJB6 (DnaJ heat shock protein family (Hsp40) member B6)
- MCM3 (minichromosome maintenance complex component 3)
- CDKN1A (cyclin dependent kinase inhibitor 1A)
- IKBKB (inhibitor of nuclear factor kappa B kinase subunit beta)
- CFLAR (CASP8 and FADD like apoptosis regulator)
- PTGS2 (prostaglandin-endoperoxide synthase 2)
- PRKAA1 (protein kinase AMP-activated catalytic subunit alpha 1)
- CD1A (CD1a molecule)
- CCNA2 (cyclin A2)
- HLA-A (major histocompatibility complex, class I, A)
- HLA-G (major histocompatibility complex, class I, G)
- BCL3 (BCL3 transcription coactivator)
- TP53 (tumor protein p53)
- CX3CL1 (C-X3-C motif chemokine ligand 1)
- CCL2 (C-C motif chemokine ligand 2)
- PTH (parathyroid hormone)
- IFNB1 (interferon beta 1)
- CD1B (CD1b molecule)
- ITGB1 (integrin subunit beta 1)
- HSPA5 (heat shock protein family A (Hsp70) member 5)
- MAPK14 (mitogen-activated protein kinase 14)
- IFNG (interferon gamma)
- MDM2 (MDM2 proto-oncogene)
- IL6 (interleukin 6)
- CHAF1A (chromatin assembly factor 1 subunit A)
- TAP1 (transporter 1, ATP binding cassette subfamily B member)
- ATF4 (activating transcription factor 4)
- AGTR1 (angiotensin II receptor type 1)
- RICTOR (RPTOR independent companion of MTOR complex 2)
- VPS4A (vacuolar protein sorting 4 homolog A)
- MIR217 (microRNA 217)
- CD1D (CD1d molecule)
- SUMO1 (small ubiquitin like modifier 1)
- CEBPA (CCAAT enhancer binding protein alpha)
- PTBP1 (polypyrimidine tract binding protein 1)
- MMP1 (matrix metallopeptidase 1)
- FOXO3 (forkhead box O3)
- GFAP (glial fibrillary acidic protein)
- STAT3 (signal transducer and activator of transcription 3)
- HMOX1 (heme oxygenase 1)
- TRAF6 (TNF receptor associated factor 6)
- PIK3CG (phosphatidylinositol-4,5-bisphosphate 3-kinase catalytic subunit gamma)
- TNFRSF1A (TNF receptor superfamily member 1A)
- CDK9 (cyclin dependent kinase 9)
- CASP1 (caspase 1)
- HIF1A (hypoxia inducible factor 1 subunit alpha)
- AURKA (aurora kinase A)
- AGTR2 (angiotensin II receptor type 2)
- TNF (tumor necrosis factor)
- ABL2 (ABL proto-oncogene 2, non-receptor tyrosine kinase)
- DDX39B (DExD-box helicase 39B)
- MICA (MHC class I polypeptide-related sequence A)
- F2R (coagulation factor II thrombin receptor)
